Organism: Canis lupus familiaris
Source: Gene Ontology annotations
Aspect: biological process
Evidence codes: IBA biological aspect of ancestor; IEA electronic annotation

Genes annotated directly (3):
- IL2RB (interleukin 2 receptor subunit beta): involved in, IBA; IEA
- IL2 (interleukin 2): involved in, IBA; IEA
- IL2RA (interleukin 2 receptor subunit alpha): involved in, IEA; IBA

Genes annotated directly: involved in, IEA (5):
IL2RG, JAK1, JAK3, STAT3, STAT5A

GO term: interleukin-2-mediated signaling pathway
The series of molecular signals initiated by interleukin-2 binding to its receptor on the surface of a cell, and ending with the regulation of a downstream cellular process, e.g. transcription.
Identifier: GO:0038110
Synonyms: IL-2-mediated signaling pathway; interleukin-2-mediated signalling pathway
Parent terms: is a cytokine-mediated signaling pathway; part of cellular response to interleukin-2
